# positive regulation of respiratory gaseous exchange

Organism: Gallus gallus
Source: Gene Ontology annotations
Aspect: biological process
Evidence codes: IEA electronic annotation

Any process that activates or increases the frequency, rate or extent of respiratory gaseous exchange.

Genes annotated directly (1):
- GRP (gastrin releasing peptide): involved in, IEA

Identifier: GO:1903942
Synonyms: up regulation of respiratory gaseous exchange; up-regulation of respiratory gaseous exchange; upregulation of respiratory gaseous exchange
Parent terms: is a regulation of respiratory gaseous exchange; is a positive regulation of multicellular organismal process
Regulates: positively regulates respiratory gaseous exchange by respiratory system
